Innate lymphoid cell, heart
Homo sapiens, Human Reference Atlas ASCT+B tables

Located in: cardiac muscle tissue of interatrial septum
Organ: heart

Gene markers (1):
IL7R
